Gene set: MP_ABNORMAL_MOLAR_CROWN_MORPHOLOGY
Species: Mus musculus
Database: MSigDB 2026.2.Mm, Mammalian Phenotype Ontology
Description: any structural anomaly of the part of a molar that is covered by enamel
Exact source: MP:0003932

Members (22):
Amelx, Rps6ka3, Edaradd, Enam, Grem2, Sp6, Ostm1, Spry2, Fam20a, Edar, Nectin1, Chuk, Ambn, Wnt10a, Nkx2-3, Lrp4, Dlx5, Sostdc1, Lrp6, Ascl5, Eda, Ngfr
